Organism: Homo sapiens
Source: Alliance of Genome Resources disease annotations
Evidence codes: IAGP association of genotype and phenotype; IEP expression pattern

Associated genes (5):
- FTO (FTO alpha-ketoglutarate dependent dioxygenase): implicated, IAGP PMID:26431034
- LMNA (lamin A/C): marker, IEP PMID:24560417
- MMP2 (matrix metallopeptidase 2): marker, IEP PMID:23615040
- SMAD6 (SMAD family member 6): implicated, IAGP
- NKX2-5 (NK2 homeobox 5): implicated, IAGP PMID:22179962; IAGP PMID:25438918

Disease: aortic valve disease 2
A bicuspid aortic valve disease that has material basis in heterozygous mutation in the SMAD6 gene on chromosome 15q22.
Identifier: DOID:0080334
Synonyms: AOVD2; bicommissural aortic valve
Parent terms: is a autosomal dominant disease; is a bicuspid aortic valve disease
